PCGF6
Homo sapiens, Enrichr library BioPlex 2017

Set type: proteins that physically interact with the named protein or belong to its complex
Resource: http://bioplex.hms.harvard.edu/

Genes (31):
USP33, USP7, L3MBTL2, MGA, CBX8, CBX1, E2F6, ZNF644, MIER2, TFDP2, PSME3, RNF2, CBX3, RING1, CORO6, YAF2, CSNK2B, CBX4, CARD8, CBX7, RYBP, WBP2NL, HDAC2, AUTS2, FBRS,
TFDP1, BCORL1, CSNK2A2, CSNK2A1, HDAC1, WDR5
